Organism: Homo sapiens
Source: Orphanet rare diseases and associated genes

Associated genes (2):
- DNAJB2 (DnaJ heat shock protein family (Hsp40) member B2): disease-causing germline mutation(s) (loss of function), PMID:22522442
- VWA1 (von Willebrand factor A domain containing 1): disease-causing germline mutation(s), PMID:33559681

Disease: Young adult-onset distal hereditary motor neuropathy
Young adult-onset distal hereditary motor neuropathy is a rare autosomal recessive distal hereditary motor neuropathy characterized by slowly progressive muscular weakness, hypotonia and atrophy of the lower limbs, more pronounced distally, leading to paralysis, and loss of tendon reflexes. Additional features may include pes cavus and mild dysphonia. The upper limbs are relatively spared.
Identifier: ORPHA:314485
Parent terms: is a Autosomal recessive distal hereditary motor neuropathy
